V6R(WBbt:0004874)
Caenorhabditis elegans, WormEnrichr library Anatomic Associations WormBase 2018

Set type: genes associated with an anatomical structure

Genes (18):
cam-1, cdh-3, ceh-13, ceh-16, ceh-20, cki-1, cye-1, daf-3, dpy-19, egl-18, lin-39, nhr-168, nhr-25, peb-1, plx-1, pry-1, rnt-1, scc-1
